Organism: Mus musculus
Source: Gene Ontology annotations
Aspect: cellular component
Evidence codes: IEA electronic annotation; ISO sequence orthology; ISS sequence or structural similarity

Genes annotated directly (1):
- Snx5 (sorting nexin 5): located in, ISS; IEA; ISO

GO term: macropinocytic cup
A cell projection that forms at the site of macropinocytosis, a form of endocytosis that results in the uptake of relatively large amounts of extracellular fluid. The macropinocytic cup membrane selectively excludes certain proteins, such as H36 or PM4C4 in Dictyostelium, and the underlying cytoskeleton is enriched in F-actin and coronin.
Identifier: GO:0070685
Synonyms: crown
Parent terms: is a plasma membrane bounded cell projection
